Organism: Homo sapiens
Source: Harmonizome dataset PFOCR Pathway Figure Associations 2023
Set type: pathway

Genes (15):
- ACADM (acyl-CoA dehydrogenase medium chain)
- ALB (albumin)
- CCN1 (cellular communication network factor 1)
- DNASE1 (deoxyribonuclease 1)
- EGF (epidermal growth factor)
- ETS1 (ETS proto-oncogene 1, transcription factor)
- FOS (Fos proto-oncogene, AP-1 transcription factor subunit)
- IFNG (interferon gamma)
- KCNJ1 (potassium inwardly rectifying channel subfamily J member 1)
- PPARA (peroxisome proliferator activated receptor alpha)
- PPARGC1A (PPARG coactivator 1 alpha)
- RXRA (retinoid X receptor alpha)
- TEAD2 (TEA domain transcription factor 2)
- TGFB2 (transforming growth factor beta 2)
- UXS1 (UDP-glucuronate decarboxylase 1)

Gene set: PMC2645904__F3
Schematic representations of potential signaling pathways involved in serum-deprived retinal ganglion cell-5 cells (Pathway Figure Optical Character Recognition, )
Study: PMC2645904
Link: https://pfocr.wikipathways.org/figures/PMC2645904__F3.html
